Organism: Homo sapiens
Source: Enrichr library Rare Diseases AutoRIF ARCHS4 Predictions
Set type: genes associated with a disease
Resource: https://amp.pharm.mssm.edu/geneshot/

Genes (200):
LCP2, E2F3P1, CD48, PTPRJ, IQGAP2, NLRC4, WASHC4, ZNF69, EPSTI1, PARP8, SP3, RASSF5, BIRC6, HCK, ROCK1, ITGAX, RIPOR2, LITAF, TUT7, ACTR2, MBNL1, MAP3K1, SMG1, GNA13, JAML,
STK26, SLC25A37, NAMPT, N4BP1, EIF2AK2, SSH2, DOCK5, PCNX1, MAP3K2, TLR4, BLTP1, NUP50, TLR8, NIBAN1, PLXNC1, CD53, USP15, TEP1, CYBB, SAMHD1, TNFAIP8, DCAF12, GK, LNPEP, MYSM1,
BAZ1A, TMEM154, IL10RA, RESF1, CYTH1, SOD2, DDX60L, TRIM22, NLRC5, LILRB2, RASSF2, JAK2, RP11-488L18.4, MARCHF8, FYB1, NIPBL, FMNL1, RNF149, TCP11L2, MBNL3, LYN, SCAF11, SLC12A6, MX2, GCA,
TNFRSF1B, TLDC2, KDM7A, SPG11, THEMIS2, RICTOR, FBXO7, PIK3AP1, TLR6, PELI1, CEP350, DOCK11, CPPED1, SMCHD1, ARSDP1, LYST, ADGRE2, EPB41, HERC1, AKAP13, XRN1, USP24, HECA, ITGA4, TMEM14EP,
SMG1P1, AOAH, TPR, RNF213, ETS1, APOL6, WAPL, BOD1L1, HCLS1, PTBP3, MOB1A, ITPR2, YOD1, BCLAF1, TET2, PRKCH, JMJD1C, CYLD, DOCK10, TLR1, SF3B1, IL17RA, NCF2, ATP11B, ERBIN,
VPS13C, NCKAP1L, NOD2, ACTR3, AC013264.1, MKRN1, BTN3A1, TRANK1, SAMD9, AQP9, SP140, CR1, PLCB2, BACH1, PDE7A, CTB-133G6.1, TRIP12, FGL2, ADCY7, MYO1G, LRRK2, SP100, ARHGAP25, OGFRL1, PILRA,
ZNF267, ARHGAP30, CFLAR, IL7R, OSBPL8, ITSN2, OGT, MORC3, CHD1, DOCK8, RBL2, STK4, DCP2, MXD1, AKNA, CMTM6, GVINP1, AP000769.1, SORL1, UBR2, PARP14, RNF169, MPEG1, IGF2R, ATR,
CTSS, LCP1, CYTH4, MYCBP2, EML4, WIPF1, NIN, USP12, UTRN, CLEC4E, PTPRC, IQGAP1, TRAPPC10, USP34, PIK3CG, DOCK2, ANKRD44, IKZF1, CELF1, GBP2, MSL3, TLR2, FCGR2C, SLFN5, DMXL2

Gene set: Early-onset ataxia with oculomotor apraxia and hypoalbuminemia
